Gene list: AMPKA1
Species: Homo sapiens
Database: Harmonizome dataset Kinase Library Serine Threonine Kinome Atlas
Description: protein kinase, AMP-activated, alpha 1 catalytic subunit. The protein encoded by this gene belongs to the ser/thr protein kinase family. It is the catalytic subunit of the 5'-prime-AMP-activated protein kinase (AMPK). AMPK is a cellular energy sensor conserved in all eukaryotic cells. The kinase activity of AMPK is activated by the stimuli that increase the cellular AMP/ATP ratio. AMPK regulates the activities of a number of key metabolic enzymes through phosphorylation. It protects cells from stresses that cause ATP depletion by switching off ATP-consuming biosynthetic pathways. Alternatively spliced transcript variants encoding distinct isoforms have been observed. [provided by RefSeq, Jul 2008] (NCBI Entrez Gene Database, 5562)
Set type: kinase
Association: substrate-kinase associations from high-thorughput phosphoproteomics data
Measurement: protein phosphorylation by PSPA

Genes (100):
CEP57, MYOM3, ARHGAP11A, TTN, ZBTB44, RRAD, MAP7D1, ZDHHC5, RPTOR, RAB18, TP53RK, ARHGEF17, PDE3B, PPP1R8, CDK12, CDK17, KIF27, PLK1, MCOLN2, ISCU, USP13, EIF4G1, ATF1, SENP2, TRIM17,
TOR4A, SELENON, ARHGAP15, ARHGAP19, MGLL, KIAA1614, SLC18B1, SMC5, PELI1, PIP5K1B, JRK, ORC1, DLC1, MTFR1L, AKAP12, ARAP2, SRSF2, LRFN1, CERT1, RPL13, NAV1, CFTR, PRR14, TCF20, USP8,
SORBS2, BRWD1, PRKD1, PRKD3, RARA, JAKMIP1, SYNE2, DAPK1, FLNA, RARG, GABRB1, LYL1, CHERP, MTUS1, RGS3, NCOA6, UBA1, KLC2, RUSC2, TRAK2, TRAK1, ZNF337, NCAPH2, KIAA1217, GABRB3,
RSBN1, CDC26, GPR174, KIF1C, SUCO, SSH3, SSH1, NET1, SENP7, KDM5C, REM2, NOL10, ZNF318, EPN2, CUX1, RAP1B, RAP1A, SPG11, TMCC3, PHC2, CCDC88B, PRAM1, SF1, RHBDF2, SPHK2
